MXD1 (MAX dimerization protein 1)
Homo sapiens, ChEA3 tissue library, colon

Content: genes co-expressed with the factor in samples of this tissue

Co-expressed genes (300):
RNF19B, LITAF, SUSD6, TRANK1, IFNGR2, N4BP1, CTSS, SAMD9L, LRP10, EIF4E3, IRF2, PTK2B, CLIC5, SAMD9, PLAC8, RIPK3, PTPRJ, CDC42SE2, IL6R, CASP10, MUC13, PRKCD, ITM2B, MYD88, MPPE1,
GK, TMPRSS2, PARP12, GBP3, SEMA4B, RPS6KA1, GBP2, HK2, ELF4, RALB, CCNG2, SECTM1, ABHD3, KLF3, ARHGEF18, ARHGAP27, LPIN2, DTX3L, MOB3B, PARP9, EVI2B, PLXNC1, B4GALT1, DGKA, SLC9A8,
HHLA2, RNF149, MBP, CAP1, CTDSP2, TNIP1, TMCC3, PSD4, IRF1, BTN3A1, KLF13, PAG1, CD68, SLC40A1, HLA-A, STAT3, HECA, ARPC5, APAF1, SLC46A3, MINDY1, MAP3K5, CORO2A, BTN3A3, ANXA11,
LHFPL2, SNAP23, RAB5B, MAST3, TSPAN3, NADK, CCDC68, SLC44A4, ITGB6, EEIG1, EPSTI1, EFHD2, KAT2B, IL13RA1, TTC22, ETV6, LIPH, IGSF6, PLS1, FYB1, VSIR, PSEN1, IL22RA1, DAPP1, STK24,
B3GALT5, KRCC1, PTAFR, SMPD3, ZBTB18, CCNDBP1, SH3GLB1, HLA-C, SLC35D1, ARL6IP5, TBXAS1, CD164, APOL2, TMEM164, ANKRD13A, HLA-DRB1, HLA-E, PAQR8, RBM47, OSTF1, DENND1C, PARM1, TRIM21, CCDC88C, IL4R,
PITPNM1, LYN, CSF2RB, ATP2A3, OTULINL, EDEM1, DDX60, MYO15B, GTPBP1, PIK3AP1, RAP1B, GSKIP, CEACAM5, PTGES3P1, LRRC66, TAP1, NT5C3A, TLR8, TGOLN2, SSH2, RAB4B, CYBB, TNFRSF1B, LCP1, HEPH,
MBD6, DHRS9, GNAQ, EVI2A, LY75, APPL2, CDHR2, PTPRC, H3-3A, PAK1, TPMT, OAS1, PACSIN2, IFNGR1, ATOSB, PTPRH, DAZAP2, HCK, PHYKPL, APOL6, LCP2, P2RY13, DSC2, GALNT7, ABHD17C,
DOCK2, STK38, MOB3C, MSL1, RIPK1, EGLN3, PTPRR, STAT6, PLCL2, NLRC5, RP2, CASP7, DENND1A, LRRFIP1, CD53, CNNM4, KRT20, TOX3, LAPTM5, BTNL8, IFI30, MAX, RXRA, RNPEPL1, FRMD3,
NUMB, ERAP1, NT5C2, LILRB1, ISG20, TMEM45B, IKZF1, CGN, CMIP, LILRB2, ST8SIA4, IFNAR2, SYTL5, DOCK8, TMEM127, NR1I2, WWP2, MISP, SLC15A3, LIMK2, SLC9A1, MYO7B, SRC, TRIM31, HSH2D,
AOC1, B3GNT5, UGP2, RNF103, TRIM14, MTMR10, GSDMB, SRGN, GALNT3, MARCHF8, PARP14, GTPBP2, NCF2, VILL, BAIAP2L1, SLC35B3, SNX9, PPP2R5A, ZNF217, YPEL2, SH3KBP1, HSD17B11, CD1D, NAMPT, TEP1,
HLA-B, TRAK1, BCL3, GPA33, RASSF6, PLEKHA7, PIK3C2B, ITGAX, DNM2, CLEC7A, BTK, NCOA1, CMPK2, RHOG, SIDT2, AQP9, CLEC4A, EHBP1L1, UNC13D, SELENOP, UBE2J1, TRIM15, CAPN5, FGL2, ATG16L2,
B4GALNT3, MGLL, ARFGAP3, DUOX2, FAM8A1, PAFAH2, LGR4, EPCAM, PRKCB, ATP1B1, SEMA4D, DYRK2, LRRK2, DSG2, KHNYN, CDC42SE1, SP110, ADGRE5, HLA-DRA, BDKRB2, CANT1, TMSB4X, RNF213, PTPN18, CHMP1B
